GO term: membrane protein intracellular domain proteolysis
Species: Macaca mulatta
Database: Gene Ontology annotations
Description: The proteolytic cleavage of a transmembrane protein leading to the release of an intracellular domain.
Identifier: GO:0031293
Parent terms: is a membrane protein proteolysis
Child terms with annotated genes: Notch receptor processing, ligand-dependent (1)
Aspect: biological process
Evidence codes: IEA electronic annotation

Genes annotated directly: involved in, IEA (7):
APH1A, MBTPS1, NCSTN, PSENEN, RHBDD1, SPPL2C, TGFB1

Further genes annotated to more specific terms (1):
PSEN2
